microRNA set: CPOX
Species: Homo sapiens
Database: miEAA, NPInter mature

microRNAs (89):
- hsa-miR-2115-3p
- hsa-miR-7-1-3p
- hsa-miR-30c-1-3p
- hsa-miR-2113
- hsa-miR-548f-3p
- hsa-miR-519d-3p
- hsa-miR-4287
- hsa-miR-23c
- hsa-miR-4262
- hsa-miR-548c-3p
- hsa-miR-3121-3p
- hsa-miR-202-3p
- hsa-miR-548o-3p
- hsa-miR-570-3p
- hsa-miR-542-3p
- hsa-miR-337-3p
- hsa-miR-30a-3p
- hsa-miR-489-3p
- hsa-miR-93-3p
- hsa-miR-200c-3p
- hsa-miR-138-2-3p
- hsa-miR-17-3p
- hsa-miR-890
- hsa-miR-944
- hsa-miR-181b-5p
- hsa-miR-644a
- hsa-miR-302d-3p
- hsa-miR-425-3p
- hsa-miR-7-2-3p
- hsa-miR-106b-3p
- hsa-miR-513c-5p
- hsa-miR-429
- hsa-miR-548t-5p
- hsa-miR-30b-3p
- hsa-miR-549a-3p
- hsa-miR-4270
- hsa-miR-514b-3p
- hsa-miR-3163
- hsa-miR-181d-5p
- hsa-miR-548x-3p
- hsa-miR-30e-3p
- hsa-miR-181a-3p
- hsa-miR-548a-3p
- hsa-miR-183-3p
- hsa-miR-1323
- hsa-miR-494-3p
- hsa-miR-106a-3p
- hsa-miR-4261
- hsa-miR-654-3p
- hsa-miR-23b-3p
- hsa-miR-181c-3p
- hsa-miR-938
- hsa-miR-211-5p
- hsa-miR-891b
- hsa-miR-218-1-3p
- hsa-miR-548e-3p
- hsa-miR-383-5p
- hsa-miR-519a-3p
- hsa-miR-519c-3p
- hsa-miR-519b-3p
- hsa-miR-96-3p
- hsa-miR-15b-5p
- hsa-miR-495-3p
- hsa-miR-548d-3p
- hsa-miR-218-2-3p
- hsa-miR-188-3p
- hsa-miR-30d-3p
- hsa-miR-204-5p
- hsa-miR-655-3p
- hsa-miR-130a-3p
- hsa-miR-526b-3p
- hsa-miR-374b-3p
- hsa-miR-1271-5p
- hsa-miR-361-3p
- hsa-miR-554
- hsa-miR-374a-3p
- hsa-miR-3123
- hsa-miR-3127-5p
- hsa-miR-20b-3p
- hsa-miR-200b-3p
- hsa-miR-302b-3p
- hsa-miR-2114-3p
- hsa-miR-20a-3p
- hsa-miR-23a-3p
- hsa-miR-377-3p
- hsa-miR-1324
- hsa-miR-551b-3p
- hsa-miR-371a-3p
- hsa-miR-623
